Drug targets in DrugBank (Homo sapiens), target genes, then the drug

ATP1A1: Acetyldigitoxin
ATP1A1: Almitrine
ATP1A1: Artemether
ATP1A1, ADRB1: Bretylium
ATP1A1: Ciclopirox
ATP1A1: Deslanoside
ATP1A1: Digitoxigenin
ATP1A1, ATP1A3, ATP1A2, ATP1B3, ATP1B2, ATP1B1: Digitoxin
ATP1A1, ATP1A3, ATP1A2, ATP1B3, ATP1B2, ATP1B1: Digoxin
ATP1A1: Lumefantrine
ATP1A1: Magnesium acetate
ATP1A1: Magnesium cation
ATP1A1: Magnesium lactate
ATP1A1: Magnesium levulinate
ATP1A1, ATP1A3, ATP1A2: Ouabain
ATP1A1: Potassium
ATP1A1: Potassium acetate
ATP1A1: Potassium cation
ATP1A1: Potassium sulfate
ATP1A1, ATP1A3, ATP1A2, ATP1B3, ATP1B2, ATP1B1: Rostafuroxin
ATP1A1: Tegoprazan
ATP2A1: (6AR,11AS,11BR)-10-ACETYL-9-HYDROXY-7,7-DIMETHYL-2,6,6A,7,11A,11B-HEXAHYDRO-11H-PYRROLO[1',2':2,3]ISOINDOLO[4,5,6-CD]INDOL-11-ONE
ATP2A1: 2,5-di-tert-butylhydroquinone
ATP2A2, ACE, MME: Gallopamil
ATP2A2, ATP1A1, ATP1A3, ATP1A2, ATP1B3, ATP1B2, ATP1B1: Istaroxime
ATP4A, DDAH1, ATP4B: Dexlansoprazole
ATP4A, DDAH1, ATP4B: Esomeprazole
ATP4A, MAPT: Lansoprazole
ATP4A, AHR, ATP4B: Omeprazole
ATP4A, DDAH1, ATP4B: Pantoprazole
ATP4A: Rabeprazole
ATP4A, ATP4B: Soraprazan
ATP4A: Vonoprazan
ATP5F1A, ATP5F1B, ATP5F1C: 1-ACETYL-2-CARBOXYPIPERIDINE
ATP5F1A, ATP5F1B, ATP5F1C: AUROVERTIN B
ATP5F1A, KCNJ11: Diazoxide
ATP5F1A, ATP5F1B, ATP5F1C: N1-(2-AMINO-4-METHYLPENTYL)OCTAHYDRO-PYRROLO[1,2-A] PYRIMIDINE
ATP5F1A, ATP5F1B, ATP5F1C: Piceatannol
ATP6V1A, PTPRE, FDPS, PTPRS, PTPN4: Alendronic acid
ATP6V1A: Bafilomycin A1
